DGKD (Homo sapiens): relations recorded in MSigDB transcription factor motif sets

DGKD has its expression controlled by MYOD1; NF1; TCF3.